Organism: Rattus norvegicus
Source: Rat Genome Database disease ontology annotations
Evidence codes: ISO sequence orthology; ISS sequence or structural similarity

Genes annotated directly (2):
- Hprt1 (hypoxanthine phosphoribosyltransferase 1): ISO from CTD; ISO from OMIM; ISO from ClinVar PMID:10518289; 3 more
- Xdh (xanthine dehydrogenase): treatment, ISO PMID:17697859

Disease: Lesch-Nyhan syndrome
A purine-pyrimidine metabolic disorder characterized by mental retardation, spastic cerebral palsy, choreoathetosis, uric acid urinary stones, and self-destructive biting of fingers and lips that has material basis in mutation in the HPRT1 gene on chromosome Xq26.
Identifier: DOID:1919
Synonyms: choreoathetosis self mutilation hyperuricemia syndrome; choreoathetosis self mutilation syndrome; choreoathetosis self-mutilation syndromes; complete HGPRT deficiency disease; complete HPRT deficiencies; complete HPRT deficiency
Parent terms: is a X-linked recessive disease; is a syndrome; is a purine-pyrimidine metabolic disorder; is a Metabolic Brain Diseases, Inborn; is a X-Linked Intellectual Developmental Disorders
Child terms with annotated genes: Lesch-Nyhan Syndrome, Neurologic Variant (1)
